Organism: Homo sapiens
Source: Harmonizome dataset HMDB Metabolites of Enzymes
Set type: metabolite
Association: protein-metabolite associations by manual literature curation
Measurement: association by literature curation

Genes (34):
- APOA1 (apolipoprotein A1)
- APOA4 (apolipoprotein A4)
- APOA5 (apolipoprotein A5)
- APOB (apolipoprotein B)
- APOC3 (apolipoprotein C3)
- APOE (apolipoprotein E)
- CD36 (CD36 molecule (CD36 blood group))
- CEL (carboxyl ester lipase)
- CES1 (carboxylesterase 1)
- CETP (cholesteryl ester transfer protein)
- CPT1A (carnitine palmitoyltransferase 1A)
- CPT1B (carnitine palmitoyltransferase 1B)
- CPT2 (carnitine palmitoyltransferase 2)
- DGAT1 (diacylglycerol O-acyltransferase 1)
- DGAT2 (diacylglycerol O-acyltransferase 2)
- LIPA (lipase A, lysosomal acid type)
- LIPC (lipase C, hepatic type)
- LIPE (lipase E, hormone sensitive type)
- LIPF (lipase F, gastric type)
- LIPG (lipase G, endothelial type)
- LPL (lipoprotein lipase)
- MGLL (monoglyceride lipase)
- MOGAT1 (monoacylglycerol O-acyltransferase 1)
- MOGAT2 (monoacylglycerol O-acyltransferase 2)
- MOGAT3 (monoacylglycerol O-acyltransferase 3)
- MTTP (microsomal triglyceride transfer protein)
- P4HB (prolyl 4-hydroxylase subunit beta)
- PLB1 (phospholipase B1)
- PNLIP (pancreatic lipase)
- PNLIPRP1 (pancreatic lipase related protein 1)
- PNLIPRP2 (pancreatic lipase related protein 2 (gene/pseudogene))
- PNPLA3 (patatin like domain 3, 1-acylglycerol-3-phosphate O-acyltransferase)
- PNPLA4 (patatin like domain 4, phospholipase and triacylglycerol lipase)
- SLC27A1 (solute carrier family 27 member 1)

Gene list: TG(22:4(7Z,10Z,13Z,16Z)/22:2(13Z,16Z)/22:4(7Z,10Z,13Z,16Z))
Link: http://www.hmdb.ca/metabolites/HMDB54820
